Regulatory T(Treg) cell, Gall bladder, Gallbladder adenocarcinoma
Homo sapiens, CellMarker 2.0

Cell Ontology: CL:0000815
Papers: Single-cell RNA-sequencing atlas reveals an MDK-dependent immunosuppressive environment in ErbB pathway-mutated gallbladder cancer. Journal of hepatology 2021 (PMID 34171432)
Tissue: Gall bladder
Condition: Gallbladder adenocarcinoma

Marker genes (1):
- FOXP3 (forkhead box P3): experiment (PMID 34171432)
